Organism: Macaca mulatta
Source: Gene Ontology annotations
Aspect: biological process
Evidence codes: IBA biological aspect of ancestor; IEA electronic annotation

Genes annotated directly (5):
- RAB7B (RAB7B, member RAS oncogene family): involved in, IEA
- SGSM2 (small G protein signaling modulator 2): involved in, IEA
- SNX3 (sorting nexin 3): involved in, IBA
- SNX12 (sorting nexin 12): involved in, IBA
- GCC2 (GRIP and coiled-coil domain containing 2): involved in, IBA; IEA

GO term: late endosome to Golgi transport
The directed movement of substances from late endosomes to the Golgi.
Identifier: GO:0034499
Synonyms: prevacuolar endosome to Golgi transport; PVE to Golgi transport
Parent terms: is a retrograde transport, endosome to Golgi; is a Golgi vesicle transport
